Organism: Homo sapiens
Source: GenCC gene-disease validity submissions

Genes (1):
- ANGPTL6 (angiopoietin like 6): strong (autosomal dominant, PanelApp Australia) PMID:29304371

Disease: brain aneurysm
Identifier: MONDO:0005291
